# receptor inhibitor activity

Organism: Homo sapiens
Source: Harmonizome dataset GO Molecular Function Annotations 2015
Set type: molecular function

The function of interacting (directly or indirectly) with receptors such that the proportion of receptors in the active form is decreased. (Gene Ontology, GO_0030547)

Genes (11):
DKK1, IL1RN, PCSK9, CCL5, AGTR2, ADH7, LRPAP1, IL18BP, IL36RN, PXDN, ESR2

Link: http://amigo.geneontology.org/amigo/term/GO:0030547
